Organism: Caenorhabditis elegans
Source: Gene Ontology annotations
Aspect: molecular function
Evidence codes: IBA biological aspect of ancestor; IDA direct assay

Genes annotated directly (1):
- tax-4 (Cyclic nucleotide-gated channel): enables, IDA PMID:8893027; IBA

Genes annotated directly: enables, IBA (5):
- tax-2 (Cyclic nucleotide-binding domain-containing protein)
- cng-3 (Cyclic nucleotide-binding domain-containing protein)
- che-6 (Cyclic nucleotide-binding domain-containing protein)
- cng-1 (Cyclic nucleotide-binding domain-containing protein)
- cng-2 (Cyclic nucleotide-binding domain-containing protein)

GO term: intracellularly cAMP-activated cation channel activity
Enables the transmembrane transfer of a cation by a channel that opens when intracellular cAMP has been bound by the channel complex or one of its constituent parts.
Identifier: GO:0005222
Synonyms: intracellular 3',5' cAMP activated cation channel activity; intracellular 3',5'-cAMP activated cation channel activity; intracellular adenosine 3',5'-cyclophosphate activated cation channel activity; intracellular cAMP activated cation channel activity; intracellular cAMP-activated cation channel activity; intracellular cyclic AMP activated cation channel activity
Parent terms: is a intracellularly cyclic nucleotide-activated monoatomic cation channel activity
